GO term: cell pole
Species: Escherichia coli K-12
Database: Gene Ontology annotations
Description: Either of two different areas at opposite ends of an axis of a cell.
Identifier: GO:0060187
Parent terms: is a cellular anatomical structure
Child terms with annotated genes: cell tip (3)
Aspect: cellular component
Evidence codes: IBA biological aspect of ancestor; IDA direct assay

Genes annotated directly (10):
- yqjD (ribosome- and membrane-associated DUF883 domain-containing protein YqjD): located in, IDA PMID:22380631
- clsA (cardiolipin synthase A): located in, IDA PMID:29280215
- pspA (phage shock protein A): located in, IDA PMID:19555453
- ybgI (radiation resistance protein YbgI): located in, IDA PMID:29625546
- minD (Z-ring positioning protein MinD): located in, IDA PMID:10220403; IDA PMID:10633093
- minC (Z-ring positioning protein MinC): is active in, IBA | located in, IDA PMID:10540287
- yjbJ (putative stress response protein YjbJ): located in, IDA PMID:29280215
- dgcZ (diguanylate cyclase DgcZ): located in, IDA PMID:27402625
- ghoT (toxin of the GhoTS toxin-antitoxin system): located in, IDA PMID:24373067
- tnaA (tryptophanase): located in, IDA PMID:22380631

Further genes annotated to more specific terms (3):
- tmaR (PTS system regulator TmaR)
- cheW (chemotaxis protein CheW)
- tar (methyl-accepting chemotaxis protein Tar)
